# KANSL1

Organism: Homo sapiens
Source: miEAA, NPInter mature

microRNAs (19):
- hsa-miR-182-3p
- hsa-miR-1271-3p
- hsa-miR-6835-3p
- hsa-miR-23b-3p
- hsa-miR-106b-3p
- hsa-miR-3184-3p
- hsa-miR-340-3p
- hsa-miR-670-5p
- hsa-miR-219a-5p
- hsa-miR-338-3p
- hsa-miR-423-5p
- hsa-miR-877-3p
- hsa-miR-532-3p
- hsa-miR-216a-3p
- hsa-miR-149-3p
- hsa-miR-153-3p
- hsa-miR-324-3p
- hsa-miR-96-5p
- hsa-miR-489-3p
